Organism: Homo sapiens
Source: Harmonizome dataset Reactome Pathways
Set type: pathway
Association: protein-pathway associations from curated pathways
Measurement: association by literature curation

Genes (30):
- UBTF (upstream binding transcription factor)
- MBD2 (methyl-CpG binding domain protein 2)
- H2BC12L (H2B clustered histone 12 like)
- H2AC14 (H2A clustered histone 14)
- H2BC11 (H2B clustered histone 11)
- H2AZ1 (H2A.Z variant histone 1)
- H2BC26 (H2B clustered histone 26)
- H2AC18 (H2A clustered histone 18)
- H2AC20 (H2A clustered histone 20)
- H2BC3 (H2B clustered histone 3)
- H3C1 (H3 clustered histone 1)
- H2BC12 (H2B clustered histone 12)
- H2AB1 (H2A.B variant histone 1)
- H2AX (H2A.X variant histone)
- H2BC4 (H2B clustered histone 4)
- H2BC1 (H2B clustered histone 1)
- H2BC13 (H2B clustered histone 13)
- H2BC15 (H2B clustered histone 15)
- H3C15 (H3 clustered histone 15)
- H2BC5 (H2B clustered histone 5)
- H2BC17 (H2B clustered histone 17)
- H4C1 (H4 clustered histone 1)
- H2BC21 (H2B clustered histone 21)
- H2AC4 (H2A clustered histone 4)
- H3-3A (H3.3 histone A)
- H2BC9 (H2B clustered histone 9)
- H2BC14 (H2B clustered histone 14)
- H2AC6 (H2A clustered histone 6)
- MAPK3 (mitogen-activated protein kinase 3)
- H2AC7 (H2A clustered histone 7)

Gene set: RNA Polymerase I Promoter Opening
Link: http://www.reactome.org/PathwayBrowser/#/R-HSA-73728
